microRNA set: glutamate biosynthetic process
Species: Homo sapiens
Database: miEAA, miRPathDB GO Biological process mature

microRNAs (2):
hsa-miR-653-5p, hsa-miR-885-5p
